microRNA: mmu-miR-6926-5p
Species: Mus musculus
Database: DIANA-TarBase v9

Targets supported by HITS-CLIP (5):
- Bhlhe41 (basic helix-loop-helix family, member e41)
- Ppp4r3a (protein phosphatase 4 regulatory subunit 3A)
- Slc2a9 (solute carrier family 2 (facilitated glucose transporter), member 9)
- Srsf1 (serine and arginine-rich splicing factor 1)
- Top2a (topoisomerase (DNA) II alpha)
